Organism: Mus musculus
Source: miEAA, GO Annotations indirect mature

microRNAs (3):
- mmu-miR-15a-5p
- mmu-miR-17-5p
- mmu-miR-26a-5p

microRNA set: Ran protein signal transduction (GO:0031291)
